Organism: Drosophila melanogaster
Source: Alliance of Genome Resources curated wild-type expression

Genes expressed here (1):
- Ir76b (Ionotropic receptor 76b): (adult stage, in situ reporter) PMID:28099851

Structure: metathoracic tarsal segment 3
Third tarsal segment of the metathoracic leg. Proximally it articulates with the tarsal segment 2, and distally with the fourth tarsal segment.
Identifier: FBbt:00004716
Synonyms: T3 tarsal segment 3
Parent terms: is a tarsal segment 3; is a metathoracic tarsal segment
